abnormal submandibular ganglion morphology
Mus musculus, Mouse Genome Informatics, Mammalian Phenotype annotations of single-gene genotypes

any structural anomaly of the ganglion associated with the lingual nerve that provides postsynaptic fibers to the submandibular and sublingual glands

Identifier: MP:0001035
Synonyms: abnormal submaxillary ganglion morphology
Parent terms: is a abnormal parasympathetic ganglion morphology
Child terms with annotated genes: small submandibular ganglion (2)

Genes whose perturbation gives this phenotype (1):
- Phox2a (paired-like homeobox 2a): Phox2a<tm1Jbr>/Phox2a<tm1Jbr> PMID:20133851

Further genes annotated to more specific terms (1):
Gfra2
